Gene list: Grape Seed Proanthocyanidins
Species: Homo sapiens
Database: Harmonizome dataset CTD Gene-Chemical Interactions
Link: http://ctdbase.org/detail.go?type=chem&acc=C511402
Set type: chemical
Association: gene-chemical associations by manual literature curation
Measurement: association by literature curation

Genes (29):
CDKN2A, MAPK1, CYP19A1, CDKN1A, NEFM, CYP2E1, MAPK3, GFAP, ENO2, HSPA8, DNMT1, EFHD2, CYP1A1, VIM, BAX, COL1A1, DNMT3A, CAT, CKB, FPR1, KIT, RASSF1, DNMT3B, ACTA2, ENO1,
YWHAE, HSPD1, NEFL, IL6
